MP_FAILURE_OF_INITIATION_OF_EMBRYO_TURNING
Mus musculus, MSigDB 2026.2.Mm, Mammalian Phenotype Ontology

failure to begin the axial rotation of the germ layers of the embryo during the primitive streak/early somite stage

Exact source: MP:0004180

Members (61):
- Dhx30 (DExH-box helicase 30)
- Hgs (HGF-regulated tyrosine kinase substrate)
- Vrtn (vertebrae development associated)
- Rprd2 (regulation of nuclear pre-mRNA domain containing 2)
- Ift57 (intraflagellar transport 57)
- Rnf111 (ring finger protein 111)
- Gcn1 (GCN1 activator of EIF2AK4)
- Cubn (cubilin)
- Mesp1 (mesoderm posterior 1)
- Enpp2 (ectonucleotide pyrophosphatase/phosphodiesterase 2)
- Ppox (protoporphyrinogen oxidase)
- Foxf1 (forkhead box F1)
- Dap3 (death associated protein 3)
- Ptk2 (PTK2 protein tyrosine kinase 2)
- Zfat (zinc finger and AT hook domain containing)
- Pdgfra (platelet derived growth factor receptor, alpha polypeptide)
- Rps6ka6 (ribosomal protein S6 kinase A6)
- Fn1 (fibronectin 1)
- Ptpn11 (protein tyrosine phosphatase, non-receptor type 11)
- Srd5a3 (steroid 5 alpha-reductase 3)
- Slc30a9 (solute carrier family 30 (zinc transporter), member 9)
- Arpc5 (actin related protein 2/3 complex, subunit 5)
- Gm42742
- Tedc2 (tubulin epsilon and delta complex 2)
- Kdm6a (lysine (K)-specific demethylase 6A)
- Ankrd11 (ankyrin repeat domain 11)
- Nr6a1 (nuclear receptor subfamily 6, group A, member 1)
- Zfp949 (zinc finger protein 949)
- Sox17 (SRY (sex determining region Y)-box 17)
- Sufu (SUFU negative regulator of hedgehog signaling)
- Usp9x (ubiquitin specific peptidase 9, X chromosome)
- Rttn (rotatin)
- Smad5 (SMAD family member 5)
- Zfp568 (zinc finger protein 568)
- Dnaaf2 (dynein, axonemal assembly factor 2)
- Flrt3 (fibronectin leucine rich transmembrane protein 3)
- Txnrd1 (thioredoxin reductase 1)
- Slc31a1 (solute carrier family 31, member 1)
- Wasl (WASP like actin nucleation promoting factor)
- Tjp1 (tight junction protein 1)
- Psmd4 (proteasome (prosome, macropain) 26S subunit, non-ATPase, 4)
- Alg13 (asparagine-linked glycosylation 13)
- Dnmt1 (DNA methyltransferase 1)
- Cep20 (centrosomal protein 20)
- Atp1b1 (ATPase, Na+/K+ transporting, beta 1 polypeptide)
- Pten (phosphatase and tensin homolog)
- Slc34a2 (solute carrier family 34 (sodium phosphate), member 2)
- Poglut1 (protein O-glucosyltransferase 1)
- Furin (furin, paired basic amino acid cleaving enzyme)
- Hus1 (HUS1 checkpoint clamp component)
- Rbl2 (RB transcriptional corepressor like 2)
- Stk11 (serine/threonine kinase 11)
- Numb (NUMB endocytic adaptor protein)
- Polg2 (polymerase (DNA directed), gamma 2, accessory subunit)
- Ppp1r35 (protein phosphatase 1, regulatory subunit 35)
- Prkar1a (protein kinase, cAMP dependent regulatory, type I, alpha)
- Crb2 (crumbs family member 2)
- Supt20 (SPT20 SAGA complex component)
- Dync2li1 (dynein cytoplasmic 2 light intermediate chain 1)
- Dlg3 (discs large MAGUK scaffold protein 3)
- Ptpn12 (protein tyrosine phosphatase, non-receptor type 12)
